Organism: Xenopus laevis
Source: Gene Ontology annotations
Aspect: biological process
Evidence codes: IEA electronic annotation; ISS sequence or structural similarity

Genes annotated directly (2):
- stag2.L (STAG2 cohesin complex component L homeolog): acts upstream of or within, ISS; IEA
- mcmbp.L (minichromosome maintenance complex binding protein L homeolog): acts upstream of or within, ISS

Genes annotated directly: acts upstream of or within, IEA (8):
smc1a.L rec8.L smc1b.L smc1a.S stag1.L rad21.L stag2.S rad21.S

Further genes annotated to more specific terms (12):
cdca5.L, cdca5.S, chtf8.L, dscc1.L, hormad1.S, mau2.S, naa50.S, nipbl.L, nipbl.S, pds5a.S, pds5b.L, pds5b.S

GO term: sister chromatid cohesion
The cell cycle process in which the sister chromatids of a replicated chromosome become tethered to each other.
Identifier: GO:0007062
Synonyms: cohesion-mediated DNA tethering
Parent terms: is a cell cycle process; is a chromosome organization
Child terms with annotated genes: mitotic sister chromatid cohesion (11); establishment of sister chromatid cohesion (1); maintenance of sister chromatid cohesion (4); meiotic sister chromatid cohesion (1); centromeric sister chromatid cohesion (1)
